# apoa

Organism: Homo sapiens
Source: Harmonizome dataset GeneRIF Biological Term Annotations
Set type: biological term
Association: gene-biological term associations from literature-supported statements describing functions of genes
Measurement: association by literature curation

Genes (21):
LEP, FGA, ITGB3, FGF21, FGF19, APOE, APOB, ROCK1, PLG, APOA1, NEWENTRY, RHOA, IL6, APOC3, ABCB11, ITGAV, PLA2G7, ITGB2, ABCA1, LPA, CTNNB1
